Organism: Homo sapiens
Source: miEAA, miRTarBase mature

microRNAs (2):
hsa-miR-124-3p, hsa-miR-125b-5p

microRNA set: MMP26
